Hereditary Neuroblastoma
Homo sapiens, Harmonizome dataset DisGeNET Gene-Disease Associations

Link: https://www.disgenet.org/browser/0/1/0/C3899155
Set type: disease
Association: gene-disease associations curated from genetic association studies
Measurement: genetic association by data aggregation from genome-wide association and other genetic association studies

Genes (9):
ALK MGST1 MYCN PHOX2B PIK3CA PIK3CB PIK3CD PIK3CG RET
